# ZNF384 (zinc finger protein 384)

Organism: Homo sapiens
Source: ChEA3 tissue library, colon
Content: genes co-expressed with the factor in samples of this tissue

Co-expressed genes (300):
CNOT3, SF1, ATXN2L, FUS, GSK3A, POM121C, SF3A1, BAG6, SETD1A, POM121, PCBP1, BCL9L, HNRNPD, CTDNEP1, U2AF2, MLF2, ARHGDIA, SRRT, CHERP, ATN1, MSTO2P, PTBP1, SMG7, PRKACA, TAF1C,
KHSRP, HCFC1, PRRC2A, ATP13A1, FLII, PCNX3, ANAPC2, SART1, SF3B4, PRR12, SMARCB1, FBRSL1, STRN4, ANKRD52, PRR14, CIZ1, KMT2B, XAB2, HNRNPH3, AC112497.1, MAP2K7, SRRM2, HNRNPA3, WIZ, PABIR2,
GYS1, SYMPK, RNPS1, CPSF1, PATL1, MLLT1, CLK2, MDC1, SNAPC4, ATIC, RELA, GANAB, LDB1, ZNF142, MT-ND4, SMARCD1, DAZAP1, CHAMP1, ACIN1, POLR2A, ANP32B, SCAF4, PTOV1, MAML1, APEX1,
DVL3, UBE2R2, UBQLN2, ZDHHC8, ZMIZ2, INPP5E, CRTC2, PPRC1, DXO, GDI1, HNRNPUL1, HNRNPA0, RBM14, ACD, DIAPH1, SRP68, PYCR2, TYMS, LRFN1, CSNK1D, PABPC4, CRTC1, PLAGL2, C11orf68, TBC1D10B,
HNRNPM, NPRL3, MEN1, SETD1B, ANKRD11, ILF3, BCORL1, ZNF76, SUFU, TJAP1, CARM1, RNF31, MCRS1, TACC3, SNRNP70, SRSF2, PPP6R1, INTS11, STMN3, SAFB, CLASRP, GNB1, ZNF592, NACC1, OTUD5,
RAVER1, MT-ATP6, ATXN7L2, DUSP7, MAGEE1, PBX2, FJX1, FBRS, PUF60, BRD2, PRPF8, HGS, NAT9, CCDC124, FARSA, ZNF865, PHC1P1, CPSF7, TRIM28, HOXC9, RBM10, PNN, GRINA, FBXO41, FZR1,
MT-CO1, POFUT2, CHTOP, MRFAP1, WBP2, TTC31, CSNK2B, KHDRBS1, UBA1, RING1, NOP2, BCL9, REXO1, HSF1, FOSL1, DRC2, TAF15, TAF4, MT-ND2, UBE2V1, TESK1, SFSWAP, ZC3H18, EP400, DENND4B,
RBM4, SIN3B, LTBP3, CUEDC2, BRD9, TBC1D25, TMEM201, MBD6, DCAF15, SNRNP200, SRM, EMD, GPS1, NELFB, SRRM1, CDC25B, SAMD4B, BRD4, ERF, PHF8, RNF26, SF3B2, CHTF8, UCKL1, CCNK,
TMEM94, NR2F2, PRPS1P2, ZCCHC3, EDC4, SZRD1, DAXX, INPPL1, SEPTIN9, PPP5C, EML3, ARID1A, AP2A2, DNAAF5, CDK11B, USP21, MBOAT7, DHX38, UBE2O, SOX12, MOGS, NDOR1, RNF44, KLHL17, CPNE1,
INTS9, CCDC97, MOV10, SLC19A1, TCF25, RAB35, PRPF38B, CAPNS1, DHX34, SSRP1, SKI, SMPD4, AC068134.10, DOT1L, ATAD3A, KRTAP2-5P, SCYL1, BCL2L1, LENG8, VPS16, BRPF1, RPS2P5, BICRA, GIT1, PSMC5,
FAAP100, CST6, KLHDC4, DDX41, VAMP2, ASB1, GAL, CAMTA2, STK36, PHC1, UBAP2L, MMS19, RAC3, SLC2A4RG, VARS1, HNRNPDL, TNPO2, TM9SF4, RBM17, MAGEA2, MT-CO2, SLC25A28, SARS2, RP4-816N1.8, NCOA5,
GABRQ, FAM156A, VPS37C, PRRC2B, MYPOP, USP36, DIRAS1, ANO8, NALF2, UBE2Z, OGFR, AHDC1, CTB-54O9.9, ARFGAP1, USP5, UPF1, BOP1, PNKP, FOXP4, SRCAP, USP39, SLC25A22, AAAS, PANK4, TOMM6
